ACKR3 (Homo sapiens): relations recorded in curated interaction databases

ACKR3 interacts with ADRA1A (IntAct) [PMID 28862946]; ADRA1B (IntAct) [PMID 28862946]; ADRA1D (IntAct) [PMID 28862946]; ADRA2B (IntAct) [PMID 28862946]; ARRB1 (IntAct) [PMID 21730065]; ATP13A2 (IntAct/BioGRID) [PMID 22645275]; ATP5F1A (IntAct/BioGRID) [PMID 26186194, 26496610, 28514442, 33961781]; ATP5F1B (IntAct/BioGRID) [PMID 26186194, 26496610, 28514442, 33961781]; ATP5F1D (BioGRID) [PMID 26186194, 33961781]; ATP5PD (IntAct/BioGRID) [PMID 26496610]; ATP5PO (IntAct/BioGRID) [PMID 26186194, 26496610, 28514442, 33961781]; AVPR1A (IntAct) [PMID 29386406]; CD164 (IntAct) [PMID 24094005]; CXCR4 (IntAct) [PMID 19380869, 21730065, 25775528, 27331810, 28862946, 29386406]; ESPL1 (IntAct/BioGRID) [PMID 26496610]; ESR1 (IntAct/BioGRID) [PMID 31527615]; ESR2 (BioGRID) [PMID 29509190]; GJB2 (IntAct/BioGRID) [PMID 26496610]; GNAI1 (IntAct) [PMID 19380869]; GRB2 (IntAct) [PMID 17474147]; HECTD2 (IntAct/BioGRID) [PMID 26496610]; HEXIM1 (BioGRID) [PMID 29845934]; HNRNPL (BioGRID) [PMID 28611215]; MEPCE (BioGRID) [PMID 29845934]; MRPL4 (IntAct/BioGRID) [PMID 26496610].
ACKR3 interacts with PECAM1 (IntAct) [PMID 24497640]; TGOLN2 (BioGRID) [PMID 35696571]; TP53 (IntAct/BioGRID) [PMID 27229929]; UBR7 (IntAct/BioGRID) [PMID 26496610].